# GO0035095 behavioral response to nicotine

Organism: Homo sapiens
Source: miEAA, miRWalk GO mature

microRNAs (5):
hsa-miR-10a-5p, hsa-miR-132-3p, hsa-miR-335-5p, hsa-miR-615-3p, hsa-miR-98-5p
